Transcription factor: MAFK (MAF bZIP transcription factor K)
Species: Homo sapiens
Database: ChEA3 tissue library, endocrine glands
Content: genes co-expressed with the factor in samples of this tissue

Co-expressed genes (300):
RELL2, KDM6B, TNFRSF12A, HMGXB3, ZSWIM4, PIEZO1, SPSB1, FCHSD1, PGAP6, LIMA1, SLC49A4, RNF44, TEAD3, ELOVL4, SLC12A7, PSG9, UBE2D1, YPEL2, CDKN1A, KDSR, CBX4, GAD1, IDS, SLC38A2, GGN,
RAB11FIP5, DUSP3, NLGN2, FBXO2, YPEL5, MBD1, PSG4, SHB, OTUD1, DAPK3, EPHB2, GCH1, LUZP1, KLHL17, FAM168B, PIM3, GDI1, ETS2, PPP4R4, NDRG1, SPAG1, RNF19B, YTHDF1, C11orf91, PMEPA1,
UPF1, HSPB8, EPOP, MAFG, RAB7A, SERINC2, TENT4A, RELB, SESN2, PLEKHM2, TGFB1, MPP3, ITGB6, RHOQ, SLAIN2, IL4R, TCN1, DAXX, GPR143, ANO6, HCG4P7, SMG5, FKBP15, CHGA, NGF,
GADD45A, CPEB2, SLC4A2, IPMK, PDGFB, LYNX1, TP53TG5, GMEB2, PRNP, SV2A, PAPPA, KCNK1, ITGAV, PPTC7, SERPINE1, DSG2, FBRS, TRAPPC14, RPS6KA3, PYGO1, SIX4, ALOXE3, ACTN4, SLC31A2, TMEM74B,
RHBDF1, BBC3, NFKB2, OTUD3, PHF1, SYNGR3, KIFC2, PTMS, CEP170B, GLS, ATP1B1, SACK1G, PNPLA6, FILIP1L, LRRC8E, GPR176, BRSK1, SERTAD2, LAPTM4B, ITGA2, NFIL3, FBXO44, PTGES, RAP1GAP2, ENTPD4,
CAPN10, PAWR, DDX3X, TFE3, ADAT3, TNFAIP2, CTPS1, CSRNP1, CTU1, ADGRG6, NCKIPSD, ZNF670, LSM14B, PRSS22, PTHLH, ZNF787, TMEM184B, DIRAS1, SCMH1, TIGD2, TEAD2, MICALL1, ANKRD13B, ABCC4, LYPD6B,
GPR162, POPDC2, HBEGF, ABLIM3, SLCO4A1, CADM4, KDM5C, BMI1, LIF, VOPP1, MBOAT7, PAX9, PIP4P1, ZBTB21, DNMBP, RFK, CRY1, U2AF2, OXSR1, ZNF628, RP11-1223D19.5, IER5, TPBG, MCC, STX3,
BP-2171C21.4, ADAM9, HOMER3, TRIO, IL24, PKD1P1, SMCR8, BCL2L2, TNIP1, BSPRY, SLC39A6, TBC1D22B, ZSWIM6, TEX14BP, IL11, HCG4P3, ARAP3, KLHL25, MEX3B, SMPD2, SLC36A1, EFNB3, VAC14, RNF175, SQSTM1,
PTPN23, C12orf56, ZC3H12A, SLC35A2, ABCG1, ZNF316, CLTB, TMX2P1, RNF103, UBTD2, DOHH, KRT80, KIF5A, AC093616.4, SLC26A11, TIMP2, SNX12, LRP10, TNPO2, CISD1, ILRUN, TEKTIP1, ABHD8, UBE2Z, SIX1,
PRKAA2, ZNF503, TNFSF10, SLC12A4, TNK1, UBALD2, TAPBP, TSC22D2, SKIC2, SMAP1, FOXL2, TANC2, ESRRG, SLC9A1, NIPA1, LYSMD3, RLN1, ARHGEF37, ULK1, LGI2, PLEKHN1, TOR1B, KLHL21, GLRB, LRRC61,
TMEM185B, TEX29, KIF13B, LIG4, C15orf62, NUAK1, TRAF3, SYCP2L, EZR, MED1, PIP4K2C, COL6A6, GJC2, NR1D2, ARHGEF18, SLC9A6, RRAGC, TRIM47, RAB17, USP36, RAB15, SINHCAF, ERF, MAGEB17, SLC9A2,
CDC50A, CLCN7, ARL8A, SERPINB7, MTF1, VMO1, SREBF2, GPR75, CDK5R1, ROR1, TMEM259, ASPHD1, ZBED10P, KCNJ13, FEM1C, INO80B, SOX4, C1GALT1, TRAF1, PRRC2B, FNIP2, RHOV, CEP295NL, DSC2, SOWAHB
